# pseudopodium

Organism: Homo sapiens
Source: Harmonizome dataset COMPARTMENTS Text-mining Protein Localization Evidence Scores
Set type: cellular component
Association: protein-cellular component associations from automated text-mining of biomedical literature
Measurement: association by text-mining

A temporary cytoplasmic extrusion by means of which an ameba or other ameboid organism or cell moves about or engulfs food. (BRENDA Tissue and Enzyme Source Ontology, BTO_0002610)

Genes (181):
MYO1B ITGA2B MSH6 FN1 RAC1 AKT1 RAC3 TG CDC42 BAIAP2L2 EZR BNIP2 CYFIP2 VNN2 PTEN PLEK F2RL1 ICAM1 VCL WAS SELL ITGAM RAB25 ACTG1 C5AR1
SELP ALB KANK2 RAB11FIP1 DNM2 MSN CDH1 DOCK9 MYO1E MYO1C CD44 VWF ACSM2A ACP3 TIAM1 HGF GSN ITGB1 MYO1A PFN2 CXCL8 GMFG PFN1 CXCL12 SRC
VEGFB ACTB MAFB PAG1 CCL21 DOCK1 CSF2 DAPK2 FMN1 PFN4 CDC42EP5 HLA-DPA1 MYLK ACAP2 MPO AFF2 RDX MMP9 THPO CD63 MYLK3 FYB1 VCAM1 ACCS GREM2
RLN2 PPBP CNN2 PDE4D RASGRP2 SELE PLCE1 ANXA2 FTL CD4 DOCK7 FTH1 AFG2A LRPAP1 RAP1B PIGB MMP15 FCGR2A INPP1 PCLAF CAMKV F3 TDRD7 SEM1 RAC2
FLNA CCR6 PXN CCR5 SEBOX ETHE1 ARHGAP1 ITGAL ANGPTL4 KPTN MYO10 VAMP3 SPP1 CCL3 LASP1 GPR176 ALPG ALPL ALPP CD34 SLC38A1 GLRA1 CCR7 FLNB P2RY1
ARF6 VASP BAIAP2L1 ICOSLG IL4 MLEC PIK3CG ELANE IL1B MET CDH2 ADCY2 EVC BHLHE22 MAP3K13 CALCA SLC25A16 COL8A1 VEGFA ROCK2 FMNL1 PDCL3 LYZ ITGA4 CIDEB
IBSP NUP85 CCL25 TNS1 CDH5 CXCR1 S100A8 CCL20 CD244 POMGNT1 RBBP9 NR2F6 SYK MELTF COL8A2 MYO1D UBQLN2 HRAS CFL1 RAP2B MMP2 PTCH1 FPR1 CD9 CLEC7A
IRAK3 CD14 SAR1A ARF3 RAB1B DDX4
